Organism: Homo sapiens
Source: Human Protein Atlas

Genes (206):
SLC35F5, KLHL4, GNPTG, SREBF2, LXN, CYP21A2, MAFIP, PNKP, SLC16A9, RUNDC3B, EOLA1, ENSG00000250644, MPV17, VSTM4, PHOX2A, SMS, USP35, UQCC5, COA4, MRPL49, HELQ, TBX3, MCOLN3, CYB561A3, EOLA2,
PLEKHA5, MBOAT7, CYP11B2, CIMIP2B, AKAP7, PIGO, SAT2, TFE3, CYP11B1, MCFD2, ZNF836, HSD3B2, TNRC6A, ZNF280A, ECE1, CYP17A1, ANKDD1A, KLHDC8B, PORCN, C2CD2, CASP9, PIGF, ST3GAL4, VEPH1, SDF2,
ZBTB22, MINAR1, GASK1B, ZNF641, TH, ZNF75D, KCNJ5, GNS, ZNF160, RDX, CREB3, CCDC32, MAP3K15, ARHGEF3, TIMM10B, SLC23A2, ASB4, GSTA3, PDP1, ADORA3, TMEM218, ZNG1A, COX7A2L, MAP3K5, BABAM2,
SGSH, LRRC58, TXNRD1, MC2R, VWA5B2, CYREN, DISP1, PRTFDC1, SLC18A1, MCF2, SLC40A1, KCNQ1, MGARP, HCRTR1, CCN3, SSTR5, GML, TNXB, PPCDC, KLF14, TCEAL9, IKZF4, AKIP1, BBS2, MED12,
THAP2, GSTT2B, ARHGAP18, NPC1, TBC1D8B, MRAP, TBC1D4, ARHGEF40, DRGX, EDA, LONP1, SLC26A11, VAT1, SLC47A1, PHOX2B, KCNK3, C1GALT1C1, LOC128125816, GRAMD1B, RAB9A, ZNF580, RPP25, ADGRV1, PDGFD, ERV3-1,
HTR2B, CHGB, C8orf33, SLC8B1, ZC3H7B, EPOR, UTS2, CTSA, STK32A, SUSD1, C7, AKR1B1, STAR, SEMA3B, CTNNAL1, KCNK2, ALKAL2, WHRN, ZNF117, AMHR2, MRPL50, AS3MT, MRPL17, GHDC, ABCB1,
CYB5B, AVPI1, C5orf15, NR4A1, WARS2, CREBL2, DAB2, PELO, CYP11A1, IREB2, SOAT1, NR0B1, NME3, NECAB3, SEMA6A, BAMBI, SH3BP5, ZNF449, INAFM1, DCTD, NR5A1, GATA6, HSPE1-MOB4, PNMT, LEPROT,
NTRK1, MISO1, CCDC159, SCARB1, HSPE1, ABCF3, MTCH1, NAT9, ZSWIM5, HOXA5, FDX1, HS2ST1, GMPR2, HSPD1, RWDD4, DLG5, GSTA4, UCP1, ZNF331, SLITRK4, FDXR, PHF10, GATAD1, DBH, LDAH,
ETV5, ZNF275, C2orf66, PLBD2, MRPL33, LMBRD1

Gene class: Tissue expression cluster 4: Adrenal gland - Steroid metabolism
